Set: taf1
Organism: Homo sapiens
Source: Harmonizome dataset GeneRIF Biological Term Annotations
Set type: biological term
Association: gene-biological term associations from literature-supported statements describing functions of genes
Measurement: association by literature curation
TAF1 RNA polymerase II, TATA box binding protein (TBP)-associated factor, 250kDa. Initiation of transcription by RNA polymerase II requires the activities of more than 70 polypeptides. The protein that coordinates these activities is the basal transcription factor TFIID, which binds to the core promoter to position the polymerase properly, serves as the scaffold for assembly of the remainder of the transcription complex, and acts as a channel for regulatory signals. TFIID is composed of the TATA-binding protein (TBP) and a group of evolutionarily conserved proteins known as TBP-associated factors or TAFs. TAFs may participate in basal transcription, serve as coactivators, function in promoter recognition or modify general transcription factors (GTFs) to facilitate complex assembly and transcription initiation. This gene encodes the largest subunit of TFIID. This subunit binds to core promoter sequences encompassing the transcription start site. It also binds to activators and other transcriptional regulators, and these interactions affect the rate of transcription initiation. This subunit contains two independent protein kinase domains at the N- and C-terminals, but also possesses acetyltransferase activity and can act as a ubiquitin-activating/conjugating enzyme. Mutations in this gene result in Dystonia 3, torsion, X-linked, a dystonia-parkinsonism disorder. Alternative splicing of this gene results in multiple transcript variants. This gene is part of a complex transcription unit (TAF1/DYT3), wherein some transcript variants share exons with TAF1 as well as additional downstream DYT3 exons. [provided by RefSeq, Oct 2013] (NCBI Entrez Gene Database, 6872)

Genes (9):
- UBTF (upstream binding transcription factor)
- CIITA (class II major histocompatibility complex transactivator)
- CPB2 (carboxypeptidase B2)
- AR (androgen receptor)
- CCND1 (cyclin D1)
- TP53 (tumor protein p53)
- TAF1 (TATA-box binding protein associated factor 1)
- TAF7 (TATA-box binding protein associated factor 7)
- CCNA2 (cyclin A2)
